Organism: Homo sapiens
Source: Enrichr library Allen Brain Atlas 10x scRNA 2021
Set type: marker genes of a cell type
Resource: https://portal.brain-map.org/

Up-regulated or higher (71):
SLC35A5, L3MBTL3, G2E3, UBE2Q2P1, HOOK2, DESI2, BRI3BP, LOC101928095, MYLIP, ABCC9, ITM2C, SCPEP1, CDIN1, BACE1, FGFR1, GREM2, RTTN, RORA-AS1, PDIA6, LOC105379290, ABLIM3, PDE9A, LOC101928217, LINC00937, LOC645544,
LOC100130459, MTERF2, SMIM43, GEMIN5, CHD1L, NMT2, LOC101928114, S100PBP, GPRIN3, TVP23C-CDRT4, LOC102724790, ASRGL1, CDK10, NEK11, GOLGA7B, CFAP251, LOC101929064, CPNE7, LOC101928948, DPY19L3, HIP1, CTNNBIP1, GRM4, JADE1, RPL13,
EXTL3, CCDC146, KLHL8, PPFIA4, USP3, ABHD3, ZFR2, USP6NL, ING3, TPT1, CEP135, FBXO16, WDSUB1, ADH5, DLG5, RMDN2, SORCS2, RAB26, CXXC4, EIF2AK3, LOC101929163

Down-regulated or lower (26):
LRRTM4 ANO3 ANKRD28 SORCS3 ADGRL2 GRIK2 GRID2 RXFP1 MAST3 SHTN1 ARHGAP5 CACNG2 CNTN3 SLC2A13 LARGE1 DOCK9 KCNC2 ELAVL2 DOK6 SPOCK3 NCALD GAB2 SLC6A1 LCORL PDE4B
MAST4

Gene set: Human Exc L5-6 FEZF2 IFNG-AS1
